Gene list: Primary orthostatic tremor
Species: Homo sapiens
Database: Enrichr library Rare Diseases AutoRIF ARCHS4 Predictions
Set type: genes associated with a disease
Resource: https://amp.pharm.mssm.edu/geneshot/

Genes (200):
ABI2, SAA4, BLCAP, F12, LY6H, AKR1C4, ABCG8, SNAP91, TUBB2A, AGXT, DLGAP1, GNMT, SAA2-SAA4, HAO2, ADH6, CPB2, LL0XNC01-16G2.1, RP4-608O15.3, SLC6A1, APOF, CADM3, KLC1, SLCO1B1, KIF1A, GNG2,
FGB, UGT1A4, NSG2, DPYS, B4GAT1, LPA, SERINC1, ENO2, GRIA1, CYP2A6, CTIF, ACOT12, UGT2B4, PGLYRP2, DKK3, MAP4, ACSM2B, RTN1, GLYATL1, ATP6V0E2, CTNNA2, HPX, ORM1, GDI1, UGT1A3,
ARHGAP21, USP11, KIF3C, PNMA1, KNG1, HSDL1, TDO2, SEPTIN3, SYT1, FTCD, AGXT2, OGDHL, PON1, SULT4A1, UROC1, MAP2, KLC2, HSD17B6, C9, GNAO1, BHMT2, MAPRE3, STXBP1, DCLK1, ANGPTL3,
ALDH4A1, SLCO1B3, RTL8C, DLG4, CRMP1, SERPINC1, NDRG4, SCN2A, DNAJC6, HRG, PAH, CYP2C8, FCN2, BMERB1, HPD, ABCB11, GLYAT, SLC25A18, KIF5A, ANG, INA, CFHR2, MLLT11, RAB3A, CFHR3,
ITIH1, TMEM59L, TAT, UGT2B7, MAT1A, AFM, SDS, SLC2A2, NGRN, REEP2, BHMT, RP5-966M1.6, MBL2, PC, HPR, KIF1B, CYP2E1, RTN3, BAAT, APOA5, F9, C3P1, HPCAL4, ACSM2A, CYP4A11,
ORM2, ABAT, HGFAC, RRAGA, HAO1, CYP2B6, FGL1, FXYD6, PNMA2, C4BPA, ADH4, C14orf132, ACTR1A, NCS1, A1BG, FGA, TOLLIP, SLC22A1, ITIH4, ARNT2, C8B, AOX1, MAGED4B, OIT3, DPYSL5,
PLGLB2, RP11-35N6.6, F13B, SLC12A5, MASP2, CYP2C9, CLIP3, SYT11, SCRN1, CYP4A22, ARG1, NDFIP1, MAP1A, GYS2, CFHR1, FMO3, CFHR5, SLC25A47, VSTM2A, APBB1, PEBP1, APBA1, APCS, PLG, RAB6B,
NAP1L3, OLFM1, C6, MAGED1, TUBB2B, CFHR4, NMNAT2, APP, ADGRB2, ACSM5, SHC3, PRNP, SNAP25, CYP8B1, ADH1A, MTND4P20, C8A, ITFG1, DMGDH, RUSC2, FEZ1, YWHAQ, F11, TMOD2, SLC22A7
